Organism: Homo sapiens
Source: Harmonizome dataset JASPAR Predicted Transcription Factor Targets
Set type: transcription factor
Association: target gene-transcription factor associations predicted using known transcription factor binding site motifs
Measurement: association by computational motif search

Genes (110):
- HHIPL1 (HHIP like 1)
- MAGEA6 (MAGE family member A6)
- RASGRF1 (Ras protein specific guanine nucleotide releasing factor 1)
- DUOX2 (dual oxidase 2)
- SPRYD7 (SPRY domain containing 7)
- CENPE (centromere protein E)
- GALNT9 (polypeptide N-acetylgalactosaminyltransferase 9)
- CLDN3 (claudin 3)
- PRSS35 (serine protease 35)
- NCF4 (neutrophil cytosolic factor 4)
- METAP1 (methionyl aminopeptidase 1)
- BHLHE23 (basic helix-loop-helix family member e23)
- ZDHHC23 (zDHHC palmitoyltransferase 23)
- ITM2A (integral membrane protein 2A)
- UBE3A (ubiquitin protein ligase E3A)
- PTH1R (parathyroid hormone 1 receptor)
- ARX (aristaless related homeobox)
- OR5AS1 (olfactory receptor family 5 subfamily AS member 1)
- RIPOR3 (RIPOR family member 3)
- PELP1 (proline, glutamate and leucine rich protein 1)
- SPHK1 (sphingosine kinase 1)
- CAPRIN2 (caprin family member 2)
- METRN (meteorin, glial cell differentiation regulator)
- TCF15 (transcription factor 15)
- RTKN2 (rhotekin 2)
- CCL28 (C-C motif chemokine ligand 28)
- ATP6V0A2 (ATPase H+ transporting V0 subunit a2)
- KRT20 (keratin 20)
- CYP2F1 (cytochrome P450 family 2 subfamily F member 1)
- FGGY (FGGY carbohydrate kinase domain containing)
- PDCD6 (programmed cell death 6)
- PPFIA4 (PPFI scaffold protein A4)
- EIF5A (eukaryotic translation initiation factor 5A)
- KLK7 (kallikrein related peptidase 7)
- SESN1 (sestrin 1)
- OR10X1 (olfactory receptor family 10 subfamily X member 1)
- NDUFAF4 (NADH:ubiquinone oxidoreductase complex assembly factor 4)
- KCNMB1 (potassium calcium-activated channel subfamily M regulatory beta subunit 1)
- OSER1 (oxidative stress responsive serine rich 1)
- MTERF3 (mitochondrial transcription termination factor 3)
- TPD52L3 (TPD52 like 3)
- ATG16L1 (autophagy related 16 like 1)
- MPIG6B (megakaryocyte and platelet inhibitory receptor G6b)
- NOX1 (NADPH oxidase 1)
- PIAS4 (protein inhibitor of activated STAT 4)
- MARCKSL1 (MARCKS like 1)
- EMC2 (ER membrane protein complex subunit 2)
- COPG2 (coat protein complex I subunit gamma 2)
- ZNF729 (zinc finger protein 729)
- VIPAS39 (VPS33B interacting protein, apical-basolateral polarity regulator, spe-39 homolog)
- TREX2 (three prime repair exonuclease 2)
- KIRREL3 (kirre like nephrin family adhesion molecule 3)
- H1-2 (H1.2 linker histone, cluster member)
- TRIP13 (thyroid hormone receptor interactor 13)
- ABHD12 (abhydrolase domain containing 12, lysophospholipase)
- EFNB1 (ephrin B1)
- BCLAF1 (BCL2 associated transcription factor 1)
- C21orf91 (chromosome 21 open reading frame 91)
- ZNF609 (zinc finger protein 609)
- GBE1 (1,4-alpha-glucan branching enzyme 1)
- VTI1B (vesicle transport through interaction with t-SNAREs 1B)
- GHSR (growth hormone secretagogue receptor)
- SNORD73A (small nucleolar RNA, C/D box 73A)
- KANSL1L (KAT8 regulatory NSL complex subunit 1 like)
- MAT2B (methionine adenosyltransferase 2 non-catalytic beta subunit)
- KNG1 (kininogen 1)
- PSD2 (pleckstrin and Sec7 domain containing 2)
- ATXN7 (ataxin 7)
- CRTAP (cartilage associated protein)
- MARK2 (microtubule affinity regulating kinase 2)
- SLC25A41 (solute carrier family 25 member 41)
- DDX19A (DEAD-box helicase 19A)
- AGGF1 (angiogenic factor with G-patch and FHA domains 1)
- SCLY (selenocysteine lyase)
- EPHA6 (EPH receptor A6)
- DPP9 (dipeptidyl peptidase 9)
- UCP3 (uncoupling protein 3)
- TFAP2D (transcription factor AP-2 delta)
- DCUN1D4 (defective in cullin neddylation 1 domain containing 4)
- THSD4 (thrombospondin type 1 domain containing 4)
- EIF3M (eukaryotic translation initiation factor 3 subunit M)
- TET1 (tet methylcytosine dioxygenase 1)
- BRAF (B-Raf proto-oncogene, serine/threonine kinase)
- MPV17L (MPV17 mitochondrial inner membrane protein like)
- CFAP57 (cilia and flagella associated protein 57)
- NFATC3 (nuclear factor of activated T cells 3)
- MTIF3 (mitochondrial translational initiation factor 3)
- TRERF1 (transcriptional regulating factor 1)
- ADAM32 (ADAM metallopeptidase domain 32)
- VAMP7 (vesicle associated membrane protein 7)
- SPTLC1 (serine palmitoyltransferase long chain base subunit 1)
- PPIL6 (peptidylprolyl isomerase like 6)
- ISG15 (ISG15 ubiquitin like modifier)
- TRRAP (transformation/transcription domain associated protein)
- TIPIN (TIMELESS interacting protein)
- ITGBL1 (integrin subunit beta like 1)
- MCCC2 (methylcrotonyl-CoA carboxylase subunit 2)
- GPR156 (G protein-coupled receptor 156)
- GPR146 (G protein-coupled receptor 146)
- OR51I1 (olfactory receptor family 51 subfamily I member 1)
- MORN4 (MORN repeat containing 4)
- ORAI3 (ORAI calcium release-activated calcium modulator 3)
- IL2 (interleukin 2)
- NR4A2 (nuclear receptor subfamily 4 group A member 2)
- HMGN1 (high mobility group nucleosome binding domain 1)
- TMSB15A (thymosin beta 15A)
- POM121L12 (POM121 transmembrane nucleoporin like 12)
- HLA-A (major histocompatibility complex, class I, A)
- PGAP6 (post-GPI attachment to proteins 6)
- PLEC (plectin)

Gene list: NR2E3
nuclear receptor subfamily 2, group E, member 3. This protein is part of a large family of nuclear receptor transcription factors involved in signaling pathways. Nuclear receptors have been shown to regulate pathways involved in embryonic development, as well as in maintenance of proper cell function in adults. Members of this family are characterized by discrete domains that function in DNA and ligand binding. This gene encodes a retinal nuclear receptor that is a ligand-dependent transcription factor. Defects in this gene are a cause of enhanced S cone syndrome. Alternatively spliced transcript variants encoding different isoforms have been identified. [provided by RefSeq, Jul 2008] (NCBI Entrez Gene Database, 10002)
Link: http://www.ncbi.nlm.nih.gov/gene/10002
